Disease: thrombophilia due to thrombin defect
Species: Caenorhabditis elegans
Database: Alliance of Genome Resources disease annotations
Description: A thrombophilia characterized by recurrent thrombophilia that has material basis in heterozygous mutation in F2 on chromosome 11p11.2.
Identifier: DOID:0111907
Synonyms: hyperprothrombinemia; prothrombin G20210a thrombophilia; prothrombin-related thrombophilia; prothrombin thrombophilia; THPH1; thrombophilia due to factor 2 defect
Parent terms: is a autosomal dominant disease; is a thrombophilia
Evidence codes: IEA electronic annotation

Associated genes (1):
- mthf-1 (putative methylenetetrahydrofolate reductase (NADPH)): implicated via orthology, IEA based on MTHFR (Hsa)
